Organism: Homo sapiens
Source: Harmonizome dataset GO Molecular Function Annotations 2015
Set type: molecular function

Genes (457):
ACTB, ACTN4, ADD1, AGTR2, AHR, AIP, ANKRD1, ANKRD2, ANKRD42, ANXA4, APBB1, APBB2, APBB3, APEX1, AR, ARHGEF2, ARID5A, ARNT, ARNT2, ARRB1, ASCL1, ASXL1, ATF2, ATF4, ATF7,
ATG7, BBS1, BBS10, BBS2, BBS4, BBS5, BBS7, BCAS3, BCL10, BCL2, BCL3, BCOR, BEX1, BHLHE40, BHLHE41, BMAL1, BPTF, BRD7, BRF1, BRMS1, C1QBP, CAMTA2, CAND1, CAND2, CBX5,
CCND1, CD34, CDK5RAP3, CDKN2A, CEBPA, CEBPB, CEBPG, CENPF, CHD4, CHD6, CIITA, CNOT1, CNOT2, COMMD6, COMMD7, CREB1, CREBBP, CREG1, CREM, CRTC1, CRTC2, CRTC3, CRY1, CSNK2B, CTBP1,
CTBP2, CTNNB1, DACT2, DAPK3, DDIT3, DDX3X, DGKQ, DHX33, DHX9, DIP2A, DIP2B, DIP2C, DMAP1, DNMT1, DR1, DRAP1, DRG1, DUSP26, E2F1, E2F2, E2F4, E2F5, EGR1, EGR2, ENPP2,
EOMES, EP300, EPAS1, EPN1, ERCC1, ERCC3, ERCC4, ESR1, ESRRB, ETS1, FAF1, FAM89B, FHL2, FIGLA, FLNA, FOS, FOSB, FOXA1, FOXA2, FOXA3, FOXC1, FOXF2, FOXH1, FOXO3, FOXO4,
FOXP3, GABARAPL1, GAS2L1, GATA1, GATA2, GATA3, GATA4, GATA6, GCM1, GFI1B, GMNN, GNPTAB, GPX3, GSC, GSK3B, GTF2A1, GTF2A2, GTF2B, GTF2F1, HAND1, HAND2, HDAC1, HDAC11, HDAC2, HDAC3,
HDAC4, HDAC5, HDAC7, HDAC8, HDAC9, HDGF, HES1, HES2, HES3, HES4, HES5, HES6, HES7, HEY1, HEY2, HEYL, HHEX, HIF1A, HIF1AN, HIPK2, HMGA1, HMGA2, HMGB1, HMGN3, HNF4A,
HOXA7, HTT, HYAL1, ICMT, ID3, ID4, IFI16, IFI27, IGHMBP2, IKZF4, INSIG2, IRF4, ISL1, JMJD1C, JUN, JUNB, JUND, KAT2A, KAT2B, KAT5, KAT6A, KAT6B, KAT8, KCTD1, KDM1A,
KEAP1, KLF4, LCOR, LDB1, LEF1, LMO2, LMO4, LPIN1, LRIF1, MAD2L2, MAFB, MAFK, MAP3K10, MAPK1, MAPK14, MAPK9, MDFI, MDFIC, MECP2, MED1, MED12, MED12L, MED13, MED14, MED16,
MED17, MED24, MED25, MED30, MED4, MED6, MEF2A, MEF2C, MEF2D, MEIS2, MIXL1, MKKS, MKX, MLX, MLXIPL, MSX2, MTA1, MTA2, MTDH, MTOR, MYBBP1A, MYC, MYOCD, MYOD1, NAAA,
NAB1, NAB2, NBN, NCOA1, NCOA2, NCOA3, NCOA6, NCOR1, NEUROD1, NFATC1, NFATC4, NFE2L2, NFIA, NFKB1, NFKBIA, NFKBID, NFYA, NFYB, NFYC, NHLH2, NIF3L1, NKX2-2, NKX2-5, NKX3-1, NLK,
NOC2L, NPM1, NR0B1, NR0B2, NR1D1, NR1H2, NR1H4, NRIP1, NSD1, NUP62, OASL, PARD6A, PARK7, PARP1, PAX2, PAX6, PAXBP1, PBX2, PDCD11, PDX1, PELP1, PER1, PER2, PHF12, PIK3R1,
PIM1, PITX2, POLR1E, POU1F1, PPARA, PPARD, PPARG, PPARGC1A, PPARGC1B, PPID, PPP1R13B, PPP1R13L, PPRC1, PRAME, PRAMEF1, PRAMEF15, PRAMEF16, PRAMEF17, PRAMEF2, PRAMEF22, PRAMEF6, PRDM16, PRDM5, PRKDC, PRMT2,
PSMA6, PSMC1, PSMC5, PSMD10, PSMD9, PURA, PURB, RARA, RARB, RARG, RB1, RBBP8, RBFOX2, RBL1, RBPJ, RELA, REST, RNF19A, RNF25, RNF4, RORA, RORC, RPS3, RPTOR, RUNX1,
RUNX2, RXRA, SCX, SETD3, SETD6, SIN3A, SIRT1, SIRT2, SIX2, SIX3, SKI, SMAD2, SMAD3, SMAD4, SMARCA4, SMARCB1, SMARCD3, SNF8, SNW1, SORBS3, SOST, SOX10, SOX17, SOX8, SOX9,
SP1, SPEN, SPI1, SPOP, SRF, SRI, SRY, STAT3, STING1, STK36, STK4, SUFU, SUMO1, TAF1, TAF11, TAF12, TAF1B, TAF1L, TAF4B, TAF7, TAF7L, TAF9, TAL1, TBL1X, TBP,
TBX20, TBX3, TBX5, TBX6, TBXT, TCERG1, TCF12, TCF21, TCF3, TCF4, TCF7L2, TCP10L, TDG, TEAD3, TERT, TFDP1, TFDP2, THRA, THRAP3, TLE1, TLE4, TNFRSF10A, TOB2, TP53, TP53BP1,
TP53BP2, TRAPPC2, TRERF1, TRIB1, TRIB2, TRIM11, TRIM32, TRIP12, TRIP6, TSC22D3, TTC8, TWIST1, UBA2, UBE2I, UBXN7, UIMC1, USF1, USF2, USP7, VDR, VHL, WFS1, WWP2, XBP1, YEATS2,
YWHAZ, ZEB1, ZFPM1, ZFPM2, ZMYND8, ZNF703, ZNHIT3

Gene list: transcription factor binding
Interacting selectively and non-covalently with a transcription factor, any protein required to initiate or regulate transcription. (Gene Ontology, GO_0008134)
Link: http://amigo.geneontology.org/amigo/term/GO:0008134
